SIMA
Homo sapiens, Harmonizome dataset COSMIC Cell Line Gene CNV Profiles

Set type: cell line
Association: gene-cell line associations by copy number variation of gene across cell lines
Measurement: copy number variation by microarray

High copy number (20):
ODC1 HPCAL1 VSNL1 RAD51AP2 SNORA80B LRATD1 GREB1 LOC100506474 LPIN1 NTSR2 MIR4262 DDX1 MYCN MYCNOS CIMIP5 SLC66A3 FLJ33534 ROCK2 CYRIA SNORA40

Low copy number (2):
- OR52N5 (olfactory receptor family 52 subfamily N member 5)
- OR52N1 (olfactory receptor family 52 subfamily N member 1)
